Organism: Drosophila melanogaster
Source: Alliance of Genome Resources disease annotations
Evidence codes: IEA electronic annotation

Associated genes (12):
- Alp1 (Alkaline phosphatase 1): implicated via orthology, IEA based on ALPL (Hsa), Alpl (Mmu), PHO8 (Sce)
- Alp10 (Alkaline phosphatase 10): implicated via orthology, IEA based on ALPL (Hsa), Alpl (Mmu), PHO8 (Sce)
- Alp11 (Alkaline phosphatase 11): implicated via orthology, IEA based on ALPL (Hsa), Alpl (Mmu), PHO8 (Sce)
- Alp12 (Alkaline phosphatase 12): implicated via orthology, IEA based on ALPL (Hsa), Alpl (Mmu), PHO8 (Sce)
- Alp2 (Alkaline phosphatase 2): implicated via orthology, IEA based on ALPL (Hsa), Alpl (Mmu), PHO8 (Sce)
- Alp4 (Alkaline phosphatase 4): implicated via orthology, IEA based on Alpl (Mmu), PHO8 (Sce)
- Alp5 (Alkaline phosphatase 5): implicated via orthology, IEA based on ALPL (Hsa), Alpl (Mmu), PHO8 (Sce)
- Alp6 (Alkaline phosphatase 6): implicated via orthology, IEA based on ALPL (Hsa), Alpl (Mmu), PHO8 (Sce)
- Alp7 (Alkaline phosphatase 7): implicated via orthology, IEA based on ALPL (Hsa), Alpl (Mmu), PHO8 (Sce)
- Alp8 (Alkaline phosphatase 8): implicated via orthology, IEA based on ALPL (Hsa), Alpl (Mmu), PHO8 (Sce)
- Alp9 (Alkaline phosphatase 9): implicated via orthology, IEA based on ALPL (Hsa), Alpl (Mmu), PHO8 (Sce)
- phu (phurba tashi): implicated via orthology, IEA based on ALPL (Hsa), Alpl (Mmu), PHO8 (Sce)

Disease: infantile hypophosphatasia
A hypophosphatasia that has material basis in homozygous or compound heterozygosity mutation in the gene encoding tissue-nonspecific alkaline phosphatase (ALPL) on chromosome 1p36.
Identifier: DOID:0110914
Synonyms: HOPS; HPPI; phosphoethanolaminuria
Parent terms: is a hypophosphatasia
